GO term: purine ribonucleoside monophosphate biosynthetic process
Species: Arabidopsis thaliana
Database: Gene Ontology annotations
Description: The chemical reactions and pathways resulting in the formation of purine ribonucleoside monophosphate, a compound consisting of a purine base linked to a ribose sugar esterified with phosphate on the sugar.
Identifier: GO:0009168
Synonyms: purine ribonucleoside monophosphate anabolism; purine ribonucleoside monophosphate biosynthesis; purine ribonucleoside monophosphate formation; purine ribonucleoside monophosphate synthesis
Parent terms: is a purine nucleoside monophosphate biosynthetic process; is a ribonucleoside monophosphate biosynthetic process; is a purine ribonucleoside monophosphate metabolic process
Child terms with annotated genes: AMP biosynthetic process (8); GMP biosynthetic process (5); IMP biosynthetic process (16)
Aspect: biological process
Evidence codes: IEA electronic annotation

Genes annotated directly (1):
- FAC1 (AMP deaminase, putative / myoadenylate deaminase): involved in, IEA

Further genes annotated to more specific terms (27):
APT4 AT1G70570 AT1G31220 AT1G63660 ADK2 ADK1 PUR2 APT1 AT5G47435 APT2 AT4G18440 AT1G36280 ASE3 AT1G79470 ASE1 PUR7 AT2G05140 AT4G17360 APT5 PUR5 AT2G37690 ASE2 PUR4 ADSS APT3
HGPT AT1G16350
